# amelogenesis imperfecta type 3B

Organism: Homo sapiens
Source: Alliance of Genome Resources disease annotations
Evidence codes: IAGP association of genotype and phenotype

An amelogenesis imperfecta type 3 that is characterized by enamel that is reduced in mineral density and is thin, chipped, and absent in places and that has material basis in heterozygous mutation in the amelotin gene.

Associated genes (1):
- AMTN (amelotin): implicated, IAGP

Identifier: DOID:0080243
Synonyms: AI3B; AMTN-RELATED CONDITION
Parent terms: is a autosomal dominant disease; is a amelogenesis imperfecta type 3
